microRNA set: regulation of glial cell apoptotic process (GO:0034350)
Species: Rattus norvegicus
Database: miEAA, GO Annotations indirect mature

microRNAs (2):
- rno-miR-9a-5p
- rno-miR-29a-3p
